Set: TG(20:3n6/15:0/22:6(4Z,7Z,10Z,13Z,16Z,19Z))
Species: Homo sapiens
Database: Harmonizome dataset HMDB Metabolites of Enzymes
Link: http://www.hmdb.ca/metabolites/HMDB53675
Set type: metabolite
Association: protein-metabolite associations by manual literature curation
Measurement: association by literature curation

Genes (34):
- APOA1 (apolipoprotein A1)
- APOA4 (apolipoprotein A4)
- APOA5 (apolipoprotein A5)
- APOB (apolipoprotein B)
- APOC3 (apolipoprotein C3)
- APOE (apolipoprotein E)
- CD36 (CD36 molecule (CD36 blood group))
- CEL (carboxyl ester lipase)
- CES1 (carboxylesterase 1)
- CETP (cholesteryl ester transfer protein)
- CPT1A (carnitine palmitoyltransferase 1A)
- CPT1B (carnitine palmitoyltransferase 1B)
- CPT2 (carnitine palmitoyltransferase 2)
- DGAT1 (diacylglycerol O-acyltransferase 1)
- DGAT2 (diacylglycerol O-acyltransferase 2)
- LIPA (lipase A, lysosomal acid type)
- LIPC (lipase C, hepatic type)
- LIPE (lipase E, hormone sensitive type)
- LIPF (lipase F, gastric type)
- LIPG (lipase G, endothelial type)
- LPL (lipoprotein lipase)
- MGLL (monoglyceride lipase)
- MOGAT1 (monoacylglycerol O-acyltransferase 1)
- MOGAT2 (monoacylglycerol O-acyltransferase 2)
- MOGAT3 (monoacylglycerol O-acyltransferase 3)
- MTTP (microsomal triglyceride transfer protein)
- P4HB (prolyl 4-hydroxylase subunit beta)
- PLB1 (phospholipase B1)
- PNLIP (pancreatic lipase)
- PNLIPRP1 (pancreatic lipase related protein 1)
- PNLIPRP2 (pancreatic lipase related protein 2 (gene/pseudogene))
- PNPLA3 (patatin like domain 3, 1-acylglycerol-3-phosphate O-acyltransferase)
- PNPLA4 (patatin like domain 4, phospholipase and triacylglycerol lipase)
- SLC27A1 (solute carrier family 27 member 1)
